HMG20A (high mobility group 20A) (part 1 of 2)
Homo sapiens, TFLink, small- and large-scale evidence

Targets (4001):
A1BG, A2M, AAAS, AAGAB, AAK1, AAMDC, AARS2, AARSD1, ABCA10, ABCA3, ABCA4, ABCA5, ABCA6, ABCA9, ABCB1, ABCB9, ABCC12, ABCC2, ABCC3, ABCC4, ABCD3, ABCF1, ABCF2, ABCG1, ABHD11,
ABHD12, ABHD14B, ABHD16A, ABHD2, ABHD3, ABHD5, ABI2, ABL1, ABLIM1, ABR, ABT1, ABTB3, ACAA1, ACACB, ACADM, ACADVL, ACAP2, ACAP3, ACBD4, ACBD5, ACE2, ACKR2, ACO1, ACOT1, ACOT2,
ACOT6, ACOT7, ACSF3, ACSL1, ACSL3, ACSL5, ACSL6, ACSM1, ACSS1, ACSS2, ACSS3, ACTA2, ACTB, ACTG1, ACTL6B, ACTN4, ACTR3, ACTR3C, ACTR8, ACVR1, ACVR2A, ACY1, ACYP2, ADAM10, ADAM17,
ADAM28, ADAM29, ADAP1, ADAP2, ADAT2, ADCY10, ADCY7, ADCY9, ADD3, ADGRA3, ADGRB3, ADGRG1, ADGRG3, ADGRG6, ADGRG7, ADH4, ADH6, ADM, ADNP, ADPGK, ADPRS, ADRA1D, ADRA2C, ADRM1, ADSS1,
ADSS2, AEBP2, AFAP1L1, AFF1, AFF3, AFG2B, AFP, AGFG1, AGK, AGL, AGMAT, AGMO, AGPAT3, AGPS, AGT, AGXT, AHCYL1, AHCYL2, AHI1, AHNAK, AHR, AHSG, AIF1, AIFM2, AIG1,
AIMP2, AJAP1, AJUBA, AK4, AK6, AK7, AKAP1, AKAP19, AKIP1, AKIRIN1, AKR1B15, AKR1C1, AKR1C3, AKR1C4, AKT1S1, AKT2, ALAS1, ALB, ALDH1A1, ALDH1A2, ALDH1L1, ALDH3A1, ALDH3A2, ALDH3B1, ALDH4A1,
ALDH7A1, ALDOA, ALDOC, ALG1, ALG11, ALG12, ALG14, ALG1L1P, ALG3, ALG5, ALG8, ALKBH3, ALOX12B, ALPK2, AMACR, AMBP, AMBRA1, AMD1, AMN1, AMOTL2, AMPD3, ANAPC13, ANAPC16, ANAPC7, ANG,
ANGEL1, ANGPTL1, ANGPTL8, ANKAR, ANKEF1, ANKHD1, ANKMY2, ANKRD1, ANKRD12, ANKRD13A, ANKRD13C, ANKRD13C-DT, ANKRD17, ANKRD20A4P, ANKRD27, ANKRD29, ANKRD36, ANKRD36B, ANKRD46, ANKRD55, ANKS3, ANKS4B, ANKUB1, ANLN, ANO10,
ANO6, ANTKMT, ANTXR2, ANXA10, ANXA11, ANXA2, ANXA2R, ANXA4, ANXA5, AP1AR, AP1B1, AP1G2, AP2A2, AP3B1, AP3B2, AP3S1, AP3S2, AP4B1, AP4M1, AP4S1, AP5M1, AP5S1, APBB1, APC, API5,
APOA1, APOA5, APOB, APOBEC3C, APOBEC3D, APOC2, APOC3, APOC4, APOF, APOH, APOL1, APOLD1, APPBP2, APTX, AQP10, AQP3, AQP7, ARAP3, ARB2A, ARFGAP2, ARFGEF3, ARFRP1, ARHGAP11B, ARHGAP12, ARHGAP18,
ARHGAP21, ARHGAP24, ARHGAP25, ARHGAP26, ARHGAP4, ARHGAP44, ARHGDIB, ARHGEF1, ARHGEF10L, ARHGEF12, ARHGEF2, ARHGEF28, ARHGEF39, ARID1A, ARID1B, ARID2, ARID5B, ARIH1, ARK2N, ARL1, ARL14EP, ARL4A, ARL5B, ARL6IP5, ARL6IP6,
ARL8B, ARLN, ARMC1, ARMC2, ARMC5, ARMC6, ARMCX5, ARMH1, ARNT, ARPC1A, ARPC4, ARPC4-TTLL3, ARPC5, ARPC5L, ARPP19, ARRB1, ARRDC2, ARRDC3, ARSB, ARSF, ARSH, ASAH1, ASAP1, ASAP2, ASB1,
ASCC1, ASCC2, ASF1A, ASGR1, ASH1L, ASIC1, ASPH, ASPHD1, ASPSCR1, ASXL1, ATAD2, ATAD3B, ATF3, ATF6, ATF7, ATF7-NPFF, ATF7IP, ATF7IP2, ATG10, ATG101, ATG12, ATG14, ATG16L2, ATG2A, ATG3,
ATG4B, ATG5, ATN1, ATP11A, ATP11C, ATP13A3, ATP13A4, ATP1A1, ATP1B1, ATP2A2, ATP2B4, ATP2C1, ATP5F1A, ATP5F1C, ATP5F1E, ATP5MC3, ATP6V1F, ATP7B, ATP8A1, ATP8B1, ATPSCKMT, ATXN2L, ATXN7, ATXN7L3, AURKA,
AUTS2, AVPI1, AXIN2, AZGP1, AZIN1, B3GALNT2, B3GALT6, B4GALNT1, B4GALT4, B4GALT6, BAALC, BACH1, BAIAP2, BAIAP2L2, BANK1, BANP, BAP18, BARHL1, BATF, BATF2, BAZ1A, BAZ2A, BAZ2B, BBOX1, BBS12,
BCAM, BCAP31, BCAR3, BCAS4, BCCIP, BCDIN3D, BCKDK, BCL2L1, BCL2L11, BCL2L12, BCL3, BCL6, BCL7C, BCL9, BCL9L, BCO2, BDH2, BEST1, BET1, BFAR, BFSP1, BFSP2, BHLHA15, BHLHE40, BICDL1,
BICRA, BIN1, BIRC2, BIRC3, BKGD, BMERB1, BMF, BMPR1A, BOD1L1, BPHL, BPIFB1, BPIFB2, BPNT1, BPNT2, BPTF, BRAF, BRCA1, BRD2, BRD4, BRF1, BRI3, BRI3BP, BRIP1, BRMS1L, BRWD3,
BSDC1, BSG, BTBD16, BTBD18, BTG1, BTN3A3, BUD13, BZW1, BZW2, C10orf90, C11orf68, C11orf71, C11orf97, C11orf98, C12orf57, C12orf60, C12orf76, C15orf40, C19orf38, C19orf73, C1orf52, C1QTNF12, C1RL, C1S, C2,
C21orf91, C2CD3, C2CD4D, C2CD5, C2orf42, C2orf69, C2orf72, C3, C3orf38, C3orf86P, C4BPA, C4BPB, C4orf36, C5orf34, C5orf47, C5orf63, C6, C6orf47, C6orf62, C8A, C8orf33, C8orf82, CA11, CA5A, CA8,
CABLES1, CABLES2, CACNA1A, CACNB3, CACNG2, CADM2, CALB1, CALCRL, CALD1, CALHM4, CALM1, CALM2, CALM3, CALR3, CAMK2D, CAMK2N1, CAMSAP1, CANX, CAP2, CAPG, CAPN2, CAPN7, CAPN8, CAPRIN2, CAPZA2,
CARD10, CARD16, CARD19, CARD8, CARS2, CASC3, CASKIN2, CASP10, CASP3, CASP4, CASP8, CAST, CASTOR3P, CATIP, CATSPERB, CAVIN2, CBFA2T2, CBFB, CBLC, CBLL1, CBR1, CBS, CBX2, CBX4, CBX5,
CBY1, CCAR2, CCDC102B, CCDC107, CCDC110, CCDC124, CCDC127, CCDC137, CCDC149, CCDC150, CCDC159, CCDC177, CCDC192, CCDC47, CCDC57, CCDC6, CCDC68, CCDC69, CCDC82, CCDC83, CCDC85C, CCDC88A, CCDC88B, CCDC9, CCDC92,
CCL15, CCL15-CCL14, CCL16, CCL20, CCL3, CCL5, CCM2, CCN1, CCN2, CCN5, CCNC, CCND1, CCND3, CCNDBP1, CCNG1, CCNG2, CCNL1, CCNY, CCT3, CCT5, CCT6A, CCZ1, CCZ1B, CD101, CD164,
CD209, CD22, CD274, CD276, CD38, CD55, CD63, CD74, CD86, CDC25C, CDC34, CDC42EP1, CDC42EP4, CDC42SE1, CDC42SE2, CDC45, CDC73, CDCA7, CDCA7L, CDCP2, CDIP1, CDIPT, CDK16, CDK17, CDK19,
CDK3, CDK5RAP1, CDK5RAP2, CDK5RAP3, CDK6, CDKL3, CDKL5, CDKN1A, CDKN1B, CDKN2C, CDON, CDPF1, CDT1, CDV3, CEACAM1, CEBPA, CELSR1, CENPA, CENPE, CENPM, CENPN, CENPO, CENPP, CENPS, CENPS-CORT,
CENPV, CEP112, CEP120, CEP128, CEP250, CEP290, CEP55, CEP63, CEP76, CERCAM, CERS2, CERS5, CERS6, CES1, CETN3, CFAP126, CFAP206, CFAP221, CFAP410, CFAP57, CFAP65, CFAP69, CFAP74, CFAP77, CFAP96,
CFAP99, CFB, CFDP1, CFI, CFL1, CFLAR, CGGBP1, CGRRF1, CHAMP1, CHD1L, CHD6, CHDH, CHEK1, CHI3L2, CHKA, CHLSN, CHMP1B, CHMP2B, CHMP3, CHN2, CHORDC1, CHP1, CHPT1, CHRM4, CHRNB2,
CHST13, CHST15, CHST8, CHST9, CIB1, CIB4, CIDEC, CIMIP2B, CIMIP2C, CINP, CISD2, CISH, CIT, CITED2, CKAP5, CLASP1, CLASP2, CLASRP, CLCN7, CLDN12, CLDN14, CLDN6, CLDN7, CLEC16A, CLEC18C,
CLEC7A, CLECL1, CLGN, CLHC1, CLIC1, CLIC4, CLIC5, CLIP1, CLK1, CLK3, CLK4, CLN6, CLN8, CLP1, CLPTM1L, CLPX, CLTB, CLTC, CLUL1, CMBL, CMC1, CMC2, CMSS1, CMTM3, CMTM8,
CNBD2, CNIH1, CNIH3, CNKSR3, CNOT10, CNOT2, CNOT4, CNOT6, CNPPD1, CNPY4, CNR1, CNTNAP2, COA1, COASY, COG1, COG4, COIL, COL2A1, COL4A2, COL4A3, COMMD1, COMMD2, COMMD4, COMMD6, COMT,
COPA, COPG1, COPS4, COPS5, COPS7A, COPS7B, COPS8, COPZ1, COQ10A, COQ6, COQ8A, CORO2A, CORO7, COTL1, COX10, COX20, COX7A2, COX7A2L, CP, CPAP, CPB2, CPD, CPE, CPEB4, CPLX2,
CPN2, CPNE2, CPNE3, CPNE8, CPOX, CPSF2, CPVL, CRACD, CRBN, CRCP, CREB5, CREBRF, CRELD2, CRIM1, CRIPT, CRIPTO, CRK, CRKL, CRLS1, CRYBG1, CRYGC, CSDE1, CSKMT, CSNK1D, CSNK1E,
CSNK1G2, CSNK2A1, CSPP1, CST3, CST5, CSTA, CSTF1, CSTF2T, CTBS, CTDSP1, CTDSP2, CTNNB1, CTNS, CTSA, CTSB, CTSC, CTSD, CTSH, CTTN, CTXN2, CUEDC1, CUL1, CUL2, CUL3, CUX1,
CWC27, CXCL13, CXCL17, CXCL2, CXCL8, CYB561A3, CYB561D1, CYB561D2, CYB5B, CYB5R4, CYBA, CYGB, CYP24A1, CYP27A1, CYP2J2, CYP3A43, CYP4A11, CYP4F12, CYP4F3, CYP4F8, CYP4V2, CYP7A1, CYP8B1, CYREN, CYRIB,
CZIB, DAAM1, DAB1, DAB2IP, DAG1, DAGLB, DAP3, DAPK1, DAPK2, DAPP1, DBP, DCAF11, DCAF8, DCBLD2, DCHS2, DCK, DCLRE1B, DCP1A, DCP2, DCTD, DCUN1D3, DCUN1D4, DDB2, DDC, DDHD2,
DDIAS, DDIT4, DDR1, DDX1, DDX11, DDX17, DDX25, DDX39B, DDX41, DDX42, DDX54, DDX56, DDX59, DEAF1, DECR2, DEF8, DELE1, DEMA1, DENND10, DENND1C, DENND2B, DENND4A, DENND5B, DEPDC5, DEPDC7,
DEPP1, DESI1, DGAT2, DGCR8, DGKA, DGKD, DGKG, DGKQ, DGUOK, DHFR2, DHPS, DHRS12, DHRS13, DHRS3, DHRS4L2, DHRS7, DHX32, DHX8, DIAPH1, DIDO1, DIO1, DIP2A, DIP2C-AS1, DISC1, DISP3,
DIXDC1, DLC1, DLG4, DLG5, DLL1, DLST, DLX1, DMAC2L, DMGDH, DMKN, DMTF1, DMTN, DNAAF19, DNAAF3, DNAAF8, DNAH11, DNAH14, DNAH7, DNAI1, DNAJA3, DNAJB1, DNAJB12, DNAJB14, DNAJB4, DNAJC1,
DNAJC11, DNAJC12, DNAJC14, DNAJC19, DNAJC2, DNAJC25, DNAJC25-GNG10, DNAJC28, DNAJC3, DNAJC7, DNASE1, DNASE2, DNER, DNLZ, DNM3, DNMT1, DNMT3A, DNPH1, DOCK4, DOCK6, DOCK8, DOHH, DOK4, DOK7, DOP1B,
DOT1L, DPF1, DPH5, DPM1, DPP6, DPP9, DPY19L1, DPY19L4, DR1, DRAM2, DRAP1, DRC2, DRC7, DSC2, DSCAML1, DSP, DST, DSTYK, DTD1, DTD2, DTNA, DTNB, DTWD1, DTX4, DUS2,
DUSP10, DUSP16, DUSP19, DUSP2, DUSP4, DUSP6, DUSP9, DUT, DVL2, DYNC2H1, DYNC2I1, DYNLT2B, DYRK4, E2F6, EARS2, EBF4, EBI3, EBPL, ECE1, ECE2, ECH1, ECT2, EDEM1, EDEM3, EED,
EEF1A1, EEF1A2, EEF1AKMT2, EEF1AKMT4, EEF1AKMT4-ECE2, EEF1D, EEF2K, EEFSEC, EEIG1, EEPD1, EFCAB11, EFCAB12, EFL1, EFNA1, EFNA3, EFNA5, EFTUD2, EGLN3, EHD1, EHD2, EHMT1, EIF2AK3, EIF2AK4, EIF2D, EIF2S3,
EIF3B, EIF3E, EIF3F, EIF3G, EIF3K, EIF4A2, EIF4E, EIF4E2, EIF4ENIF1, EIF4G2, EIF5A2, ELANE, ELF1, ELF2, ELK3, ELK4, ELL, ELMO1, ELMOD3, ELOA, ELOVL6, ELP1, ELP3, EMC1, EMC6,
EMD, EMID1, EMILIN2, EML2, ENAH, ENC1, ENO1, ENO2, ENPP3, ENTPD4, ENTPD5, ENTPD6, ENTPD8, EP400P1, EPAS1, EPB41L2, EPB41L4B, EPB41L5, EPCAM, EPDR1, EPHA1, EPHA2, EPHB3, EPHB4, EPM2A,
EPN2, EPO, EPOR, EPRS1, EPS8, EPS8L2, EPS8L3, ERAP1, ERBB2, ERC1, ERCC1, ERGIC2, ERI1, ERI2, ERICH3, ERMAP, ERN1, ESF1, ESPN, ESRP2, ESYT1, ESYT3, ETFA, ETFBKMT, ETNK1,
ETV2, ETV4, ETV5, ETV6, EVI2B, EVI5, EVL, EWSR1, EXD2, EXD3, EXOC2, EXOC3L1, EXOC3L4, EXOC4, EXOC5, EXOC7, EXOC8, EXOSC2, EXOSC3, EXOSC6, EXOSC8, EXT1, EYS, EZH1, EZR,
F10, F11, F12, F13B, F2, F5, FAAP20, FABP1, FADS1, FAH, FAM107B, FAM110A, FAM117B, FAM120B, FAM133B, FAM135B, FAM13A, FAM156A, FAM161B, FAM169A, FAM186A, FAM187A, FAM193A, FAM20C, FAM216A,
FAM222A, FAM227A, FAM227B, FAM228B, FAM3B, FAM43A, FAM47E, FAM53B, FAM53C, FAM81A, FAM86B1, FANCA, FANCB, FANCD2, FANCI, FANCL, FANK1, FARP1, FAS, FASTKD1, FASTKD2, FAT1, FAXC, FBLL1, FBN1,
FBN3, FBXL18, FBXL3, FBXL4, FBXL8, FBXO11, FBXO21, FBXO22, FBXO24, FBXO25, FBXO3, FBXO33, FBXO34, FBXO36, FBXO38, FBXO4, FBXO6, FBXO9, FBXW10, FBXW7, FBXW8, FCAMR, FCGR2A, FCGRT, FCHSD2,
FCRL2, FCRL4, FCSK, FDFT1, FEM1C, FERMT1, FERMT2, FERMT3, FES, FEZF1, FGA, FGB, FGD4, FGD6, FGF11, FGF14, FGFR4, FGG, FGGY, FGL1, FH, FHL2, FIBP, FILIP1L, FIP1L1,
FITM2, FKBP1B, FKBP3, FKSG59, FLCN, FLNA, FLOT1, FLOT2, FLT3LG, FLVCR2, FMC1, FMNL3, FN1, FN3K, FN3KRP, FNBP1, FNBP4, FNDC3B, FNIP2, FOS, FOSL2, FOXA2, FOXJ1, FOXJ3, FOXN2,
FOXN3, FOXO1, FOXP1, FOXQ1, FPGT, FPR1, FRA10AC1, FRAT1, FRAT2, FRG1, FRK, FRMD6, FRRS1, FRS3, FSCN1, FSD1, FSD1L, FSIP1, FST, FTCDNL1, FTH1, FTL, FTSJ1, FUNDC2, FUS,
FUT5, FUT6, FXN, FYN, FZD3, G6PC1, G6PC3, GABARAPL1, GABRE, GADD45A, GADD45B, GADD45GIP1, GALM, GALNT12, GALNT2, GALT, GAMT, GANC, GAPDH, GARNL3, GARRE1, GAS2, GAS7, GASK1B, GATA6,
GATAD2A, GATM, GBP2, GBP4, GCA, GCFC2, GCH1, GCLM, GCNT2, GCNT3, GCSAM, GDF15, GDF5, GDF9, GDPGP1, GEMIN6, GEN1, GET1, GET3, GFI1B, GFM1, GFM2, GGACT, GGCT, GGCX,
GGH, GGNBP2, GGT1, GGT7, GHRL, GINS1, GIPC2, GJB1, GLCCI1, GLIS2, GLMP, GLRA1, GLRX2, GLRX3, GLTPD2, GLUD1, GLUL, GLYATL1, GLYR1, GMFB, GMPS, GNAI1, GNAL, GNAS, GNB1,
GNB2, GNG4, GNL1, GNL3, GNPDA2, GNPNAT1, GNS, GOLGA1, GOLGA3, GOLGA8M, GOLM2, GOSR2, GOT2, GPAT3, GPATCH2, GPBP1, GPC6, GPCPD1, GPHRA, GPHRB, GPN2, GPN3, GPR108, GPR141, GPR146,
GPR158, GPR160, GPR17, GPR171, GPR183, GPR19, GPR35, GPR39, GPR6, GPR61, GPR84, GPRC5C, GPT, GPX2, GRAMD1A, GRAMD1C, GRAMD2B, GRAMD4, GRB7, GREB1, GRINA, GRIPAP1, GRK3, GRK6, GRM1,
GRM2, GSAP, GSE1, GSR, GSTA4, GSTCD, GSTM4, GSTO1, GSX1, GTF2A1, GTF2E2, GTF2F2, GTF2H5, GTF3A, GTF3C1, GTF3C3, GTF3C5, GTPBP10, GTPBP3, GUCD1, GUCY1A2, GYG1, GYS1, H1-10, H1-2,
H1-3, H1-4, H2AC11, H2AC6, H2AZ1, H2BC17, H2BC5, H2BC9, H3-3A, H3C1, H4C1, H6PD, HAAO, HAL, HAO2, HAPSTR1, HAT1, HAUS1, HAUS8, HAVCR1, HBP1, HDAC1, HDAC2, HDAC5, HDAC7,
HDDC3, HEBP2, HECA, HECTD1, HECW2, HEG1, HELB, HELQ, HELZ2, HEMK2, HERC3, HERC5, HERC6, HERPUD1, HES1, HEXIM1, HEXIM2, HEY2, HGD, HHATL, HIBADH, HIBCH, HIF1A, HIKESHI, HINT1,
HIP1, HIRA, HIVEP1, HIVEP2, HIVEP3, HJV, HLA-DMB, HLA-DPA1, HLTF, HMGA1, HMGB1, HMGB2, HMGCS2, HMGN4, HMGXB3, HMMR, HMOX1, HMOX2, HNF1A, HNF1B, HNF4G, HNMT, HNRNPA1, HNRNPA3, HNRNPDL,
HNRNPF, HNRNPL, HNRNPLL, HNRNPU, HNRNPUL1, HOXA4, HOXB5, HOXD1, HP, HPCAL1, HPD, HPN, HPR, HPS4, HPS6, HPX, HRCT1, HRG, HRH3, HS3ST2, HSD11B1L, HSD17B11, HSD17B2, HSD17B4, HSF4,
HSH2D, HSP90AA1, HSP90AB1, HSPA13, HSPA1A, HSPA1B, HSPA5, HSPA8, HSPH1, HTD2, HTR1A, HTR5A, HTT, HUS1, HYAL1, HYAL2, HYAL4, IARS1, ICAM1, ID1, ID2, IDH1, IDH3B, IDO1, IDS,
IDUA, IER2, IER3, IER5, IER5L, IFITM2, IFNGR1, IFRD1, IFT122, IFT46, IFT52, IFT54, IFT56, IFT74, IFT80, IGDCC3, IGF1R, IGF2, IGF2BP2, IGF2BP3, IGF2R, IGFALS, IGFBP1, IGFBP3, IGFLR1,
IGSF23, IKBKG, IKZF3, IKZF4, IL12A, IL13RA1, IL16, IL1B, IL1RAP, IL1RN, IL23R, IL32, IL40, IL4R, IL6R, IL7, IMPDH2, INAVA, ING1, ING4, INHA, INHBE, INKA2, INO80B, INO80B-WBP1,
INPP5A, INSR, INTS1, INTS12, INTS14, INTS3, INTS5, INTU, IPO11, IPO8, IPO9, IPPK, IQCH, IQGAP2, IQSEC1, IRAG2, IRF2, IRF2BPL, IRF4, IRF7, IRF9, IRS1, ISCA2, ISL2, IST1,
ITFG2, ITGA2B, ITGA9, ITGAL, ITGB1, ITGB1BP1, ITGB1BP2, ITGB2, ITGB5, ITGB6, ITIH1, ITIH2, ITIH4, ITPKA, ITPR2, ITPRIPL2, IVD, IVL, IVNS1ABP, JAG1, JDP2, JMJD1C, JMJD4, JMY, JRKL,
JUNB, KANK1, KANK2, KANSL1L, KANSL3, KARS1, KAT5, KATNBL1, KAZALD1, KBTBD2, KCMF1, KCNAB2, KCNB1, KCNC1, KCNC3, KCNH6, KCNJ11, KCNK12, KCTD11, KCTD14, KCTD18, KCTD3, KCTD5, KDELR1, KDM1A,
KDM2A, KDM3A, KDM4B, KDM4C, KDM5B, KDM7A, KDM8, KDSR, KEAP1, KIAA0232, KIAA0319, KIAA0319L, KIAA1217, KIAA1586, KIAA1671, KIF12, KIF16B, KIF17, KIF20B, KIF21A, KIF22, KIF2C, KIF5B, KIFC3, KIN,
KLB, KLF10, KLF11, KLF13, KLF6, KLHDC10, KLHDC2, KLHL11, KLHL17, KLHL20, KLHL21, KLHL24, KLHL28, KLHL38, KLKB1, KLLN, KMO, KMT2C, KMT5B, KMT5C, KNG1, KNL1, KNTC1, KPNA1, KPNA7,
KPNB1, KPTN, KRABD3, KRABD5, KRAS, KREMEN1, KRI1, KRT18, KRT23, KRT7, KRT8, KRTAP3-1, KRTAP5-7, KSR1, KYNU, L2HGDH, L3MBTL1, LACTB, LAMP1, LANCL2, LAPTM4B, LARP1, LARP4, LASP1, LATS2,
LBHD1, LBP, LCA5, LCAT, LCK, LCN12, LCORL, LDHA, LDHD, LDLR, LDLRAD4, LEAP2, LEMD3, LFNG, LGALS8, LGALSL, LGMN, LGR4, LGR5, LHFPL4, LHFPL5, LHX9, LIG4, LILRB1, LIMA1,
LIMS1, LIN54, LINC02898, LINC02961, LIPA, LIPE, LIPH, LITAFD, LMAN1, LMBR1, LMBRD2, LMCD1, LMNA, LMO4, LMO7, LMTK1, LNPEP, LOC102724560, LONP2, LONRF1, LOX, LOXL4, LPAR6, LPCAT3, LPGAT1,
LPP, LRBA, LRCH4, LRIG1, LRIG3, LRMDA, LRP10, LRPPRC, LRRC1, LRRC27, LRRC28, LRRC37A3, LRRC40, LRRC41, LRRC58, LRRC59, LRRC61, LRRC71, LRRC75B, LRRIQ3, LRRK1, LRSAM1, LSAMP, LSG1, LSM11,
LSM14A, LSM14B, LSP1, LSR, LTBP1, LTBR, LTV1, LUC7L, LUC7L2, LUC7L3, LUZP1, LY86, LYPLA2, LYRM1, LYRM9, LYST, LYVE1, LYZ, MACF1, MACROD1, MADD, MAF, MAFB, MAFK, MAG,
MAGOH, MAL2, MALT1, MAMDC2, MAML2, MAML3, MAN1A1, MAN1A2, MAN2A2, MAN2C1, MANBAL, MANSC1, MAOA, MAOB, MAP1B, MAP1LC3B, MAP2, MAP2K1, MAP2K3, MAP2K7, MAP3K11, MAP3K13, MAP3K15, MAP3K21, MAP3K3,
MAP3K8, MAP4K1, MAP4K4, MAP7D1, MAPK1, MAPK11, MAPK13, MAPK14, MAPK1IP1L, MAPK6, MAPK8, MAPK8IP2, MAPKAP1, MAPKAPK3, MARCHF4, MARCHF6, MARCHF8, MARCHF9, MARCKS, MARCKSL1, MARF1, MARK4, MASP1, MAST4, MASTL,
MAT2A, MATCAP2, MATN2, MATR3, MAU2, MAZ, MBD5, MBD6, MBL2, MBLAC1, MBLAC2, MBNL1, MBNL3, MBOAT7, MBTD1, MBTPS2, MCAM, MCAT, MCC, MCF2L, MCF2L2, MCL1, MCM4, MCM7, MCM9,
MCPH1, MCTP1, MDC1, MDH1, MDH1B, MDH2, MDM2, MDN1, MDP1, MECR, MED13, MED15, MED22, MED23, MED24, MED26, MED4, MED8, MEF2C, MEGF8, MEIOB, MEIS1, MEIS2, MELK, MEMO1,
MEST, METAP1, METAP1D, METTL15, METTL5, MEX3D, MFSD12, MGAT5, MGME1, MGP, MGRN1, MGST2, MIA2, MIA3, MIB1, MICAL2, MICAL3, MICB, MICU1, MIDEAS, MIER2, MIGA1, MINDY2, MINPP1, MISP3,
MITD1, MIX23, MKLN1, MKRN2, MKRN2OS, MLF2, MLIP, MLLT3, MLST8, MLX, MMD, MMP20, MMS19, MNAT1, MND1, MNT, MOB4, MOCS3, MOGAT3, MOK, MOSPD2, MOV10, MOV10L1, MPDZ, MPHOSPH6
